Pathway: Osteoblast signaling
Species: Rattus norvegicus
Database: Wikipathways, Enrichment Map gene sets
Identifier: WP227

Genes (8):
- Slc34a1 (solute carrier family 34 member 1)
- Pth (parathyroid hormone)
- Col1a1 (collagen type I alpha 1 chain)
- Bglap (bone gamma-carboxyglutamate protein)
- Tnfsf11 (TNF superfamily member 11)
- Pdgfra (platelet derived growth factor receptor alpha)
- Fgf23 (fibroblast growth factor 23)
- Pdgfrb (platelet derived growth factor receptor beta)
